thermophilic
Caenorhabditis elegans, WormBase phenotype annotations

Animals tend to track and stay within high temperature environments.

Identifier: WBPhenotype:0000998
Parent terms: is a isothermal tracking behavior variant

Genes whose perturbation gives this phenotype (3):
- gcy-28 (Receptor-type guanylate cyclase gcy-28): (allele) WB:WBVar00251299
- pkc-1 (Protein kinase C;Protein kinase C-like 1B): (allele) WBPaper00028886; (allele) WBPaper00044870
- kcc-3 (Amino acid permease;Potassium/chloride cotransporter 3): (allele) WBPaper00048669
